pharyngeal pouch 1
Danio rerio, FishEnrichr library Phenotype GeneRIF

Set type: genes linked to the term through PubMed papers that mention both

Genes (12):
dyrk1b rag1 foxi1 pax8 gcm2 alcama itga8 prdm1a wnt4 l1camb fras1 vgll2a
